TG(20:4(5Z,8Z,11Z,14Z)/22:1(13Z)/18:4(6Z,9Z,12Z,15Z))
Homo sapiens, Harmonizome dataset HMDB Metabolites of Enzymes

Link: http://www.hmdb.ca/metabolites/HMDB54160
Set type: metabolite
Association: protein-metabolite associations by manual literature curation
Measurement: association by literature curation

Genes (34):
- CPT1B (carnitine palmitoyltransferase 1B)
- APOC3 (apolipoprotein C3)
- APOA5 (apolipoprotein A5)
- PNPLA3 (patatin like domain 3, 1-acylglycerol-3-phosphate O-acyltransferase)
- PNLIPRP1 (pancreatic lipase related protein 1)
- LIPE (lipase E, hormone sensitive type)
- CETP (cholesteryl ester transfer protein)
- MTTP (microsomal triglyceride transfer protein)
- SLC27A1 (solute carrier family 27 member 1)
- DGAT1 (diacylglycerol O-acyltransferase 1)
- MOGAT2 (monoacylglycerol O-acyltransferase 2)
- APOB (apolipoprotein B)
- MOGAT3 (monoacylglycerol O-acyltransferase 3)
- CES1 (carboxylesterase 1)
- PNPLA4 (patatin like domain 4, phospholipase and triacylglycerol lipase)
- DGAT2 (diacylglycerol O-acyltransferase 2)
- LIPG (lipase G, endothelial type)
- PNLIP (pancreatic lipase)
- MGLL (monoglyceride lipase)
- CEL (carboxyl ester lipase)
- CPT1A (carnitine palmitoyltransferase 1A)
- APOE (apolipoprotein E)
- CD36 (CD36 molecule (CD36 blood group))
- APOA4 (apolipoprotein A4)
- LIPA (lipase A, lysosomal acid type)
- P4HB (prolyl 4-hydroxylase subunit beta)
- CPT2 (carnitine palmitoyltransferase 2)
- PLB1 (phospholipase B1)
- PNLIPRP2 (pancreatic lipase related protein 2 (gene/pseudogene))
- LIPC (lipase C, hepatic type)
- MOGAT1 (monoacylglycerol O-acyltransferase 1)
- APOA1 (apolipoprotein A1)
- LPL (lipoprotein lipase)
- LIPF (lipase F, gastric type)
